# vitamin D-dependent rickets

Organism: Homo sapiens
Source: Alliance of Genome Resources disease annotations
Evidence codes: IAGP association of genotype and phenotype; IEA electronic annotation

A bone development disease that is characterized by softening and weakening of the bones, hypocalcemia, high levels of parathyroid hormone and hypophosphatemia.

Associated genes (3):
- CXCL8 (C-X-C motif chemokine ligand 8): implicated via orthology, IEA based on cxcl8a (Dre)
- CYP3A4 (cytochrome P450 family 3 subfamily A member 4): implicated, IAGP
- VDR (vitamin D receptor): implicated via orthology, IEA based on vdra (Dre)

Further genes annotated to more specific terms (2):
CYP2R1, CYP27B1

Identifier: DOID:0080883
Parent terms: is a bone development disease; is a rickets
Child terms with annotated genes: vitamin D-dependent rickets type 2A (1); vitamin D-dependent rickets type 1A (1); vitamin D-dependent rickets type 1B (1)
